Organism: Homo sapiens
Source: Enrichr library Orphanet Augmented 2021
Set type: genes associated with a disease
Resource: http://www.orphadata.org/

Genes (102):
TRMT10C, FAM91A1, G3BP1, EIF3E, TMED5, RBM27, USP1, WDR36, CCDC117, MAK16, TFB2M, SRP72, DDX3X, SPTY2D1, NOL11, RRN3, SHLD2, TGDS, ZUP1, NAA50, NOC3L, PPP1R15B, CHUK, PPP4R2, DDX21,
NANP, SPRTN, THAP1, CCDC59, WDR43, PRELID3B, ABCE1, NUP153, ALG10, MCMBP, ETF1, PI4K2B, EIF2S3, TDG, MIER3, TAF2, KLHL15, YEATS4, NUP54, CAPZA1, HSPA14, ASB7, POLR1F, TRMT10A, MIS12,
SRP54, NIP7, RSL24D1, DARS2, SLC30A6, ATF1, CMTR2, ZBTB6, PRPF40A, TAF1A, COPB1, UTP15, NUP58, DBF4, EIF2A, YME1L1, OTUD6B, TIPRL, LYSMD3, DDX20, TMX1, STT3B, ZBTB33, DHX15, NUP160,
FBXO28, SDE2, AP1AR, BZW1, ABRAXAS2, SUZ12, PIGA, NEMP1, ARL5B, FASTKD3, NEDD1, SASS6, RIOK2, CEBPZ, DHX9, POLR2B, COIL, MASTL, SIKE1, MYNN, SLC25A32, NRAS, CCNT1, RINT1, CHAC2,
TFAM, FIGNL1

Gene list: Primary microcephaly-mild intellectual disability-young-onset diabetes syndrome ORPHA:391408
